Organism: Homo sapiens
Source: ChEA3 tissue library, innate immunity
Content: genes co-expressed with the factor in samples of this tissue

Co-expressed genes (300):
OSBPL6, CDIN1, CTB-95D12.1, KPNA5, FSIP2, KLHL30, ACVR2B, TBC1D8B, RIMS2, FRK, BMPR1B, ANKS1B, PCDHA5, TTC19, SRGAP1, REXO1L1P, LPA, TMEM45A, LIX1, TMEM182, SULT1B1, CFAP54, SKINT1L, GOLGA6L6, RNF152,
RP11-24B13.2, SMAD9, EFNA5, ABCC9, ZNF462, COL8A1, NEUROD1, EEF1A1P31, EXPH5, ASB3, EYA1, AC013442.1, FAM120C, VWDE, ACTR3BP2, FGF13, TMEM212, ZNF859P, MTCO1P1, SQSTM1P1, AC004386.4, PRRT2, CDH19, RP11-324H7.1, FAM241A,
ASTN2, GALNT9, ZBTB25, DNAI4, AC006509.7, SHH, AC008565.1, PRKAR2A, ORC4, PLAG1, PGR, ZNF397, SHISA2, CTD-2062F14.2, RP11-354K4.1, OR4G1P, SPATA17, KYNUP3, H4C15, NAV3, GSTO2, ARID5B, USH2A, INPP5F, ADAM32,
FBXL2, ZSCAN30, NAALADL2, CHST6, CNDP1, RP11-344G13.2, TSPY3, KNCN, NOPCHAP1, PKP2, FAM197Y8, U2AF1L4, RP11-229P13.2, DPP6, ADAMTSL3, GAGE13, RP11-707M1.1, INTU, NHSL1, FGF8, AC107399.1, KRT28, ARHGEF26, ODF2L, FBXL17,
KSR2, REG1B, MAB21L3, AFM, SIX3, CCNL2P1, TFAP2D, POTEC, GRAMD4P3, RP11-407A16.8, CEP41, SYT14, LLNLF-187D8.1, SCYL3, SLC17A4, SLC35A3, CDC27P1, SLC24A2, KRT18P13, NRN1, KAT7, WDPCP, OR6C3, RIC8B, CCDC122,
RP5-928E24.4, MTND2P22, SPRR4, HNRNPA1P54, MIPOL1, RP11-140C5.3, DCD, PGM5P2, TCF21, Z97634.3, CPEB1, KCNE4, PNPT1P2, OR9Q1, SMIM21, MCF2L2, UBXN6, SRRM4, PLD5, RP11-814E24.1, PPIAL4G, MTND2P7, KRT8P19, MTCO3P39, GABBR2,
RP11-702C7.2, CLDN11, OR7C2, RP11-78E6.1, RAPGEF4, KRT15, MIX23, AC009299.4, TTLL5, SLC12A1, PTPN14, DNASE1, RPL23AP86, RASEF, MECOM, RP11-66N5.2, LL0XNC01-16G2.1, KCNJ6, SPANXN1, HTN1, FBXO15, NMD3, CSMD3, IQCJ, RNF215,
ATP10B, MGAT4C, DNAL1, NEDD4, MYLK3, CTD-3051L14.13, KRT17P4, GOLGA6D, ERBB3, GJD2, RUFY2, RPS3AP46, CHST12, SENP5, OR51N1P, EFHC1, ZBTB8B, MAGEB18, AC073551.1, RP11-321E2.8, RP11-323C15.1, CFHR4, ZC3H8, FBXL21P, IGSF9,
RP11-572H4.1, RARRES2P9, ZNF688, SCGB2A2, RP11-813B8.2, ANK3, CYP3A5, OR2AJ1, GRM2, CYP2AC1P, OPHN1, TSEN2P1, TMEM74, RP11-72M10.2, RP11-356I18.1, OR10D4P, PDZD8, DLGAP2, UNC93A, OR52B1P, SLC4A5, SHOX, GAGE2A, PDE10A, AC006548.26,
MSI1, OR5T2, RP11-344L13.1, SLC9A4, MROH7, NOX3, HMGB3P12, ZNF471, RP11-618M23.1, TRMT9B, RBMY2GP, GEMIN6, SCNN1B, RP11-953B20.2, DRD3, CETN1, TBC1D32, RP11-529A4.9, SLC3A1, OR4C13, NEK4P3, DEFB113, TAAR3P, COL28A1, RP11-681L4.2,
TERF1P4, FANK1, ACTL9, SLC4A1, MC2R, TRIM53CP, FAM107A, MTND6P24, CFAP69, CUL4AP1, TOGARAM2, PRR18, MTCYBP17, IRAK1BP1, RP11-1113C11.2, OFD1P12Y, OR2N1P, RILPL1, SPP2, RP11-60C6.6, FAM47B, MAGEC2, RP11-684B20.1, RP11-313I2.5, DRD1,
CTD-2522B17.8, DIP2C-AS1, SLC13A5, USP17L1, RP11-360K13.2, CU104787.1, VN1R48P, OR10G8, HOXB13, OR6M2P, RP11-597K23.1, RP11-404G16.2, RETNLB, GOLGA6L2, FAR2P2, SERPINA15P, RPL23AP22, ATP4A, HMGB3P26, RP11-38O23.4, REXO1L8P, SCN2B, OR2J3, RP11-702C7.1, MTCYBP20

Transcription factor: LHX9 (LIM homeobox 9)
